# CD4 T cells, Brain

Organism: Homo sapiens
Source: singleCellBase
Tissue: Brain

Markers, PMID 32948672 (4):
GZMA, CST7, GZMM, GZMK

Subtypes: CD4 memory T cells
Papers: Transcriptomic and clonal characterization of T cells in the Human central nervous system
